# Axonal growth cone

Organism: Homo sapiens
Source: Enrichr library Jensen COMPARTMENTS
Set type: proteins located in a subcellular compartment
Resource: http://compartments.jensenlab.org/

Genes (17):
- BOC (BOC cell adhesion associated, oncogene regulated)
- CLASP2 (cytoplasmic linker associated protein 2)
- COBL (cordon-bleu WH2 repeat protein)
- EPHA4 (EPH receptor A4)
- FKBP4 (FKBP prolyl isomerase 4)
- FLRT3 (fibronectin leucine rich transmembrane protein 3)
- GPM6A (glycoprotein M6A)
- KIF5B (kinesin family member 5B)
- L1CAM (L1 cell adhesion molecule)
- MAPK8IP1 (mitogen-activated protein kinase 8 interacting protein 1)
- NRXN1 (neurexin 1)
- OLFM1 (olfactomedin 1)
- PARD3 (par-3 family cell polarity regulator)
- PTCH1 (patched 1)
- RTN4R (reticulon 4 receptor)
- TIAM1 (TIAM Rac1 associated GEF 1)
- TRPV2 (transient receptor potential cation channel subfamily V member 2)
